ABC-type heme transporter activity
Caenorhabditis elegans, Gene Ontology annotations

Catalysis of the reaction: ATP + H2O + heme(in) = ADP + phosphate + heme(out).

Identifier: GO:0015439
Synonyms: ATP-dependent heme transmembrane transporter activity; haem-transporting ATPase activity; heme-transporting ATPase activity
Parent terms: is a heme transmembrane transporter activity; is a ABC-type transporter activity
Aspect: molecular function
Evidence codes: IBA biological aspect of ancestor

Genes annotated directly (1):
- hmt-1 (Heavy metal tolerance factor 1): enables, IBA
